Organism: Homo sapiens
Source: miEAA, GO Annotations indirect mature

microRNAs (562):
hsa-let-7a-5p, hsa-let-7b-5p, hsa-let-7c-5p, hsa-let-7d-5p, hsa-let-7e-5p, hsa-let-7f-5p, hsa-let-7g-5p, hsa-let-7i-5p, hsa-miR-1-3p, hsa-miR-101-3p, hsa-miR-103a-3p, hsa-miR-106a-5p, hsa-miR-106b-5p, hsa-miR-107, hsa-miR-10a-5p, hsa-miR-10b-5p, hsa-miR-1207-5p, hsa-miR-1228-3p, hsa-miR-1228-5p, hsa-miR-1237-3p, hsa-miR-1238-3p, hsa-miR-124-3p, hsa-miR-1248, hsa-miR-126-3p, hsa-miR-127-3p,
hsa-miR-1273h-5p, hsa-miR-1275, hsa-miR-1276, hsa-miR-1277-5p, hsa-miR-128-3p, hsa-miR-1281, hsa-miR-1285-3p, hsa-miR-129-5p, hsa-miR-1294, hsa-miR-1303, hsa-miR-1304-3p, hsa-miR-1307-3p, hsa-miR-130b-3p, hsa-miR-130b-5p, hsa-miR-132-5p, hsa-miR-1321, hsa-miR-1324, hsa-miR-133a-3p, hsa-miR-133b, hsa-miR-134-5p, hsa-miR-1343-5p, hsa-miR-136-3p, hsa-miR-139-5p, hsa-miR-142-3p, hsa-miR-142-5p,
hsa-miR-143-3p, hsa-miR-144-3p, hsa-miR-145-5p, hsa-miR-1468-3p, hsa-miR-146a-3p, hsa-miR-146a-5p, hsa-miR-146b-5p, hsa-miR-148a-3p, hsa-miR-148b-3p, hsa-miR-149-3p, hsa-miR-150-5p, hsa-miR-151a-3p, hsa-miR-152-3p, hsa-miR-15a-5p, hsa-miR-15b-5p, hsa-miR-16-5p, hsa-miR-17-3p, hsa-miR-17-5p, hsa-miR-181a-5p, hsa-miR-183-3p, hsa-miR-183-5p, hsa-miR-185-3p, hsa-miR-186-3p, hsa-miR-186-5p, hsa-miR-1909-3p,
hsa-miR-190a-3p, hsa-miR-190a-5p, hsa-miR-190b-5p, hsa-miR-1910-5p, hsa-miR-1915-3p, hsa-miR-192-5p, hsa-miR-193a-3p, hsa-miR-193b-3p, hsa-miR-195-5p, hsa-miR-196a-5p, hsa-miR-196b-5p, hsa-miR-1972, hsa-miR-199a-3p, hsa-miR-199a-5p, hsa-miR-199b-3p, hsa-miR-200a-5p, hsa-miR-200b-5p, hsa-miR-202-3p, hsa-miR-203a-3p, hsa-miR-204-5p, hsa-miR-206, hsa-miR-20a-5p, hsa-miR-20b-3p, hsa-miR-20b-5p, hsa-miR-21-5p,
hsa-miR-211-5p, hsa-miR-2114-5p, hsa-miR-215-5p, hsa-miR-216a-3p, hsa-miR-218-5p, hsa-miR-22-3p, hsa-miR-221-5p, hsa-miR-222-5p, hsa-miR-223-3p, hsa-miR-223-5p, hsa-miR-224-5p, hsa-miR-2278, hsa-miR-2355-3p, hsa-miR-2392, hsa-miR-23a-3p, hsa-miR-24-3p, hsa-miR-2467-5p, hsa-miR-25-3p, hsa-miR-25-5p, hsa-miR-26a-5p, hsa-miR-26b-5p, hsa-miR-27a-3p, hsa-miR-27b-3p, hsa-miR-296-5p, hsa-miR-29a-3p,
hsa-miR-29b-3p, hsa-miR-29c-3p, hsa-miR-302a-3p, hsa-miR-302b-3p, hsa-miR-302c-3p, hsa-miR-302c-5p, hsa-miR-302d-3p, hsa-miR-302e, hsa-miR-30a-5p, hsa-miR-30b-3p, hsa-miR-30b-5p, hsa-miR-30c-1-3p, hsa-miR-30c-2-3p, hsa-miR-30c-5p, hsa-miR-3118, hsa-miR-3122, hsa-miR-3125, hsa-miR-3126-5p, hsa-miR-3129-5p, hsa-miR-3137, hsa-miR-3150a-3p, hsa-miR-3153, hsa-miR-3156-5p, hsa-miR-3160-5p, hsa-miR-3163,
hsa-miR-3164, hsa-miR-3175, hsa-miR-3177-5p, hsa-miR-3179, hsa-miR-3180, hsa-miR-3180-3p, hsa-miR-3180-5p, hsa-miR-3182, hsa-miR-3183, hsa-miR-3184-5p, hsa-miR-3187-5p, hsa-miR-3190-5p, hsa-miR-3196, hsa-miR-32-5p, hsa-miR-3202, hsa-miR-320a-3p, hsa-miR-329-3p, hsa-miR-330-3p, hsa-miR-335-5p, hsa-miR-338-3p, hsa-miR-338-5p, hsa-miR-342-5p, hsa-miR-34a-5p, hsa-miR-34c-5p, hsa-miR-3529-3p,
hsa-miR-3605-5p, hsa-miR-3609, hsa-miR-362-3p, hsa-miR-3622b-5p, hsa-miR-363-3p, hsa-miR-363-5p, hsa-miR-3663-5p, hsa-miR-367-3p, hsa-miR-3674, hsa-miR-3681-3p, hsa-miR-3688-5p, hsa-miR-3689a-3p, hsa-miR-3689b-3p, hsa-miR-3689c, hsa-miR-369-5p, hsa-miR-3690, hsa-miR-3691-5p, hsa-miR-372-3p, hsa-miR-373-3p, hsa-miR-375-3p, hsa-miR-376b-5p, hsa-miR-376c-5p, hsa-miR-378g, hsa-miR-382-3p, hsa-miR-383-3p,
hsa-miR-3908, hsa-miR-3910, hsa-miR-3913-5p, hsa-miR-3916, hsa-miR-3924, hsa-miR-3926, hsa-miR-3941, hsa-miR-3942-5p, hsa-miR-3978, hsa-miR-410-3p, hsa-miR-421, hsa-miR-423-5p, hsa-miR-424-5p, hsa-miR-4252, hsa-miR-4263, hsa-miR-4270, hsa-miR-4272, hsa-miR-4284, hsa-miR-4287, hsa-miR-4292, hsa-miR-4300, hsa-miR-4308, hsa-miR-4310, hsa-miR-4311, hsa-miR-4316,
hsa-miR-4328, hsa-miR-4436b-3p, hsa-miR-4441, hsa-miR-4452, hsa-miR-4455, hsa-miR-4458, hsa-miR-4469, hsa-miR-4470, hsa-miR-4473, hsa-miR-4476, hsa-miR-4485-5p, hsa-miR-4486, hsa-miR-4492, hsa-miR-4493, hsa-miR-4498, hsa-miR-449a, hsa-miR-449b-3p, hsa-miR-449b-5p, hsa-miR-4500, hsa-miR-4501, hsa-miR-4505, hsa-miR-450a-1-3p, hsa-miR-450b-3p, hsa-miR-4510, hsa-miR-4521,
hsa-miR-4525, hsa-miR-455-3p, hsa-miR-4632-5p, hsa-miR-4635, hsa-miR-4638-3p, hsa-miR-4638-5p, hsa-miR-4650-3p, hsa-miR-4651, hsa-miR-4661-5p, hsa-miR-4665-5p, hsa-miR-4667-5p, hsa-miR-4668-5p, hsa-miR-4677-3p, hsa-miR-4685-3p, hsa-miR-4695-5p, hsa-miR-4697-3p, hsa-miR-4700-5p, hsa-miR-4703-5p, hsa-miR-4706, hsa-miR-4713-3p, hsa-miR-4720-3p, hsa-miR-4720-5p, hsa-miR-4723-3p, hsa-miR-4723-5p, hsa-miR-4726-3p,
hsa-miR-4728-5p, hsa-miR-4729, hsa-miR-4731-5p, hsa-miR-4732-5p, hsa-miR-4739, hsa-miR-4742-3p, hsa-miR-4747-5p, hsa-miR-4749-5p, hsa-miR-4752, hsa-miR-4753-3p, hsa-miR-4755-3p, hsa-miR-4756-5p, hsa-miR-4763-3p, hsa-miR-4766-3p, hsa-miR-4768-3p, hsa-miR-4768-5p, hsa-miR-4772-3p, hsa-miR-4778-5p, hsa-miR-4781-5p, hsa-miR-4782-5p, hsa-miR-4786-3p, hsa-miR-4789-3p, hsa-miR-4789-5p, hsa-miR-4796-3p, hsa-miR-4799-3p,
hsa-miR-4804-3p, hsa-miR-485-5p, hsa-miR-486-3p, hsa-miR-488-5p, hsa-miR-493-5p, hsa-miR-494-3p, hsa-miR-494-5p, hsa-miR-496, hsa-miR-497-5p, hsa-miR-498-5p, hsa-miR-5001-5p, hsa-miR-5008-3p, hsa-miR-5010-5p, hsa-miR-5011-5p, hsa-miR-504-5p, hsa-miR-5089-5p, hsa-miR-510-3p, hsa-miR-511-3p, hsa-miR-512-3p, hsa-miR-513a-5p, hsa-miR-515-5p, hsa-miR-516b-5p, hsa-miR-5189-5p, hsa-miR-5193, hsa-miR-5196-5p,
hsa-miR-5197-5p, hsa-miR-519d-3p, hsa-miR-519d-5p, hsa-miR-519e-5p, hsa-miR-520a-3p, hsa-miR-520a-5p, hsa-miR-520b-3p, hsa-miR-520c-3p, hsa-miR-520d-3p, hsa-miR-520e-3p, hsa-miR-520f-3p, hsa-miR-520g-3p, hsa-miR-520h, hsa-miR-525-5p, hsa-miR-526b-3p, hsa-miR-541-5p, hsa-miR-548a-5p, hsa-miR-548ab, hsa-miR-548ac, hsa-miR-548ad-5p, hsa-miR-548ae-3p, hsa-miR-548ae-5p, hsa-miR-548ag, hsa-miR-548ah-3p, hsa-miR-548ah-5p,
hsa-miR-548ai, hsa-miR-548aj-3p, hsa-miR-548aj-5p, hsa-miR-548ak, hsa-miR-548am-3p, hsa-miR-548am-5p, hsa-miR-548ap-5p, hsa-miR-548aq-3p, hsa-miR-548aq-5p, hsa-miR-548ar-5p, hsa-miR-548as-5p, hsa-miR-548at-5p, hsa-miR-548au-5p, hsa-miR-548av-5p, hsa-miR-548aw, hsa-miR-548ay-5p, hsa-miR-548az-5p, hsa-miR-548b-5p, hsa-miR-548ba, hsa-miR-548bb-3p, hsa-miR-548bb-5p, hsa-miR-548c-3p, hsa-miR-548c-5p, hsa-miR-548d-3p, hsa-miR-548d-5p,
hsa-miR-548f-5p, hsa-miR-548g-5p, hsa-miR-548h-3p, hsa-miR-548h-5p, hsa-miR-548i, hsa-miR-548j-3p, hsa-miR-548j-5p, hsa-miR-548k, hsa-miR-548l, hsa-miR-548n, hsa-miR-548o-5p, hsa-miR-548p, hsa-miR-548s, hsa-miR-548t-5p, hsa-miR-548w, hsa-miR-548x-3p, hsa-miR-548x-5p, hsa-miR-548y, hsa-miR-548z, hsa-miR-552-5p, hsa-miR-5586-3p, hsa-miR-5588-5p, hsa-miR-5589-3p, hsa-miR-5589-5p, hsa-miR-559,
hsa-miR-5590-3p, hsa-miR-5591-5p, hsa-miR-561-3p, hsa-miR-5681a, hsa-miR-5693, hsa-miR-5695, hsa-miR-5698, hsa-miR-570-5p, hsa-miR-5706, hsa-miR-574-5p, hsa-miR-576-5p, hsa-miR-5787, hsa-miR-582-5p, hsa-miR-583, hsa-miR-590-3p, hsa-miR-603, hsa-miR-605-3p, hsa-miR-6073, hsa-miR-6074, hsa-miR-608, hsa-miR-6085, hsa-miR-6089, hsa-miR-612, hsa-miR-6126, hsa-miR-6127,
hsa-miR-6129, hsa-miR-6130, hsa-miR-6131, hsa-miR-6132, hsa-miR-6133, hsa-miR-615-3p, hsa-miR-619-5p, hsa-miR-622, hsa-miR-625-5p, hsa-miR-638, hsa-miR-6506-5p, hsa-miR-6507-3p, hsa-miR-6511b-5p, hsa-miR-6513-5p, hsa-miR-6516-5p, hsa-miR-658, hsa-miR-660-3p, hsa-miR-661, hsa-miR-663a, hsa-miR-665, hsa-miR-670-3p, hsa-miR-6715a-3p, hsa-miR-6721-5p, hsa-miR-6722-3p, hsa-miR-6722-5p,
hsa-miR-6726-5p, hsa-miR-6732-5p, hsa-miR-6733-5p, hsa-miR-6735-5p, hsa-miR-6737-3p, hsa-miR-6739-5p, hsa-miR-6741-3p, hsa-miR-6745, hsa-miR-6747-5p, hsa-miR-6752-5p, hsa-miR-6753-3p, hsa-miR-6754-5p, hsa-miR-676-3p, hsa-miR-6763-5p, hsa-miR-6764-5p, hsa-miR-6769b-3p, hsa-miR-6777-3p, hsa-miR-6777-5p, hsa-miR-6778-3p, hsa-miR-6779-5p, hsa-miR-6780a-3p, hsa-miR-6780a-5p, hsa-miR-6784-5p, hsa-miR-6785-5p, hsa-miR-6788-5p,
hsa-miR-6791-5p, hsa-miR-6799-5p, hsa-miR-6800-3p, hsa-miR-6807-5p, hsa-miR-6809-3p, hsa-miR-6809-5p, hsa-miR-6811-5p, hsa-miR-6813-5p, hsa-miR-6816-5p, hsa-miR-6817-3p, hsa-miR-6820-3p, hsa-miR-6823-5p, hsa-miR-6825-5p, hsa-miR-6832-3p, hsa-miR-6832-5p, hsa-miR-6833-3p, hsa-miR-6834-5p, hsa-miR-6836-5p, hsa-miR-6838-5p, hsa-miR-6840-3p, hsa-miR-6842-5p, hsa-miR-6845-3p, hsa-miR-6856-3p, hsa-miR-6858-5p, hsa-miR-6859-5p,
hsa-miR-6860, hsa-miR-6867-3p, hsa-miR-6867-5p, hsa-miR-6868-3p, hsa-miR-6869-5p, hsa-miR-6870-5p, hsa-miR-6873-3p, hsa-miR-6875-5p, hsa-miR-6876-5p, hsa-miR-6879-5p, hsa-miR-6881-3p, hsa-miR-6883-5p, hsa-miR-6884-5p, hsa-miR-6889-3p, hsa-miR-6889-5p, hsa-miR-6890-3p, hsa-miR-6894-5p, hsa-miR-7-5p, hsa-miR-7106-5p, hsa-miR-7107-3p, hsa-miR-7110-3p, hsa-miR-7110-5p, hsa-miR-7111-3p, hsa-miR-7111-5p, hsa-miR-7113-3p,
hsa-miR-7113-5p, hsa-miR-7114-5p, hsa-miR-7157-3p, hsa-miR-7157-5p, hsa-miR-744-5p, hsa-miR-762, hsa-miR-765, hsa-miR-769-3p, hsa-miR-769-5p, hsa-miR-7843-3p, hsa-miR-7843-5p, hsa-miR-7852-3p, hsa-miR-7977, hsa-miR-8054, hsa-miR-8055, hsa-miR-8056, hsa-miR-8073, hsa-miR-8081, hsa-miR-8089, hsa-miR-8485, hsa-miR-873-5p, hsa-miR-877-5p, hsa-miR-887-5p, hsa-miR-889-3p, hsa-miR-892a,
hsa-miR-892b, hsa-miR-9-3p, hsa-miR-9-5p, hsa-miR-920, hsa-miR-92a-3p, hsa-miR-92b-3p, hsa-miR-93-5p, hsa-miR-936, hsa-miR-939-5p, hsa-miR-940, hsa-miR-9500, hsa-miR-98-5p

microRNA set: coreceptor activity (GO:0015026)
